Organism: Sus scrofa
Source: Gene Ontology annotations
Aspect: biological process
Evidence codes: IEA electronic annotation

Genes annotated directly (1):
- FIS1 (fission, mitochondrial 1): involved in, IEA

Further genes annotated to more specific terms (2):
IRS2 THBS1

GO term: negative regulation of fatty acid transport
Any process that stops, prevents, or reduces the frequency, rate or extent of fatty acid transport.
Identifier: GO:2000192
Parent terms: is a negative regulation of lipid transport; is a negative regulation of organic acid transport; is a regulation of fatty acid transport
Regulates: negatively regulates fatty acid transport
Child terms with annotated genes: negative regulation of long-chain fatty acid import into cell (2)
